Zfp592 (zinc finger protein 592)
Mus musculus, RegNetwork

Targets (5):
- Cdk9 (cyclin dependent kinase 9)
- Crebbp (CREB binding protein)
- Hesx1 (homeobox gene expressed in ES cells)
- Nfe2 (nuclear factor, erythroid derived 2)
- Ssbp3 (single-stranded DNA binding protein 3)
